prothoracic femur
Drosophila melanogaster, FlyBase phenotype annotations (phenotypic class, or the anatomical structure affected)

Segment of the prothoracic leg. Proximally, it articulates with the trochanter and distally with the tibia.

Identifier: FBbt:00004667
Synonyms: T1 femur
Parent terms: is a femur; part of prothoracic leg
Child terms with annotated genes: prothoracic femoral bract (2); prothoracic femoral chordotonal organ (2)

Genes whose perturbation gives this phenotype (4):
- Antp (Antennapedia): Antp<Ns-rvC3> (somatic clone) PMID:11520984
- dac (dachshund): dac<3> PMID:7821215; dac<1> PMID:7821215
- Sb (Stubble): Sb<hs.PB> (heat sensitive) PMID:16322506
- Ubx (Ultrabithorax): Ubx<Ia.hs> PMID:12679108

Further genes annotated to more specific terms (4):
- ctp (cut up)
- DCTN1-p150 (Dynactin 1, p150 subunit)
- Dll (Distal-less)
- dsh (dishevelled)
